Organism: Mus musculus
Source: Rat Genome Database disease ontology annotations
Evidence codes: IAGP association of genotype and phenotype; IMP mutant phenotype; ISO sequence orthology

Genes annotated directly (1):
- Atp7a (ATPase, copper transporting, alpha polypeptide): IAGP from MouseDO; IMP PMID:27293072; ISO from CTD; 3 more

Disease: X-linked distal spinal muscular atrophy 3
A spinal muscular atrophy characterized by slowly progressive atrophy and weakness of distal muscles of hands and feet with absence of cognitive, pyramidal, or sensory impairment that has material basis in homozygous or hemizygous mutation in ATP7A on Xq21.1.
Identifier: DOID:0111196
Synonyms: ATP7A-related distal motor neuropathy; DSMAX; HMNX; SMAX3; X-linked dHMN3; X-linked distal hereditary motor neuronopathy
Parent terms: is a X-linked recessive disease; is a spinal muscular atrophy
